# FAM9B

Organism: Homo sapiens
Source: miEAA, miRTarBase mature

microRNAs (35):
hsa-miR-122-5p, hsa-miR-1245a, hsa-miR-128-3p, hsa-miR-143-5p, hsa-miR-3135b, hsa-miR-3194-3p, hsa-miR-3652, hsa-miR-3663-5p, hsa-miR-371a-5p, hsa-miR-371b-5p, hsa-miR-372-5p, hsa-miR-373-5p, hsa-miR-378a-5p, hsa-miR-431-5p, hsa-miR-4430, hsa-miR-504-3p, hsa-miR-5691, hsa-miR-5693, hsa-miR-5698, hsa-miR-6131, hsa-miR-616-5p, hsa-miR-640, hsa-miR-6499-3p, hsa-miR-6513-3p, hsa-miR-6777-3p,
hsa-miR-6790-3p, hsa-miR-6795-3p, hsa-miR-6805-3p, hsa-miR-6821-3p, hsa-miR-6826-3p, hsa-miR-6843-3p, hsa-miR-6848-3p, hsa-miR-6887-3p, hsa-miR-8079, hsa-miR-891a-3p
